# exocrine system development

Organism: Rattus norvegicus
Source: Gene Ontology annotations
Aspect: biological process
Evidence codes: IDA direct assay; ISO sequence orthology

Progression of the exocrine system over time, from its formation to a mature structure. The exocrine system is a system of hormones and glands, where the glands secrete straight to a target site via ducts or tubes. The human exocrine system includes the salivary glands, sweat glands and many glands of the digestive system.

Genes annotated directly (1):
- Rab26 (RAB26, member RAS oncogene family): involved in, IDA PMID:10857477; ISO

Further genes annotated to more specific terms (64):
Cst13 Tnf Lama1 Cst11 Nr5a2 Ctnnd1 Muc19 Esrp1 Lama5 Cyssl1 Wls Cst7 Tgfb1 Eda Dag1 Foxc1 Cst5 Tgfb2 Xbp1 Egfr Twsg1 Tgm2 Pax6 Ptf1a Insr
Nrp1 Plxna1 Fgfr1 Igsf3 Cdc42 Esrp2 Clcn2 Igf1r Bmp7 Fgf10 Fgfr2 Ascl3 Igf2 Polb Srp54a Sema3c Fgf7 Nkx3-1 Il6 Plxnd1 Cst6 Shh Igf1 Pdx1 Cst3
Nfib Edar Tfcp2l1 Sox9 Sema3a Cstl1 Tgfb3 Cela1 Fgf8 Cst8 Pdgfb Sox10 Cdh1 Cyss

Identifier: GO:0035272
Parent terms: is a system development; is a animal gross anatomical part developmental process
Child terms with annotated genes: salivary gland development (50); exocrine pancreas development (11); lacrimal gland development (8)
